Organism: Homo sapiens
Source: Probes & Drugs

Targets (4):
- LMNA (lamin A/C): biochemical pActivity 4.8
- ADRB2 (adrenoceptor beta 2): biochemical pActivity 7.4
- ADRB1 (adrenoceptor beta 1): biochemical pActivity 7.42
- RAD52 (RAD52 DNA repair protein): biochemical pActivity 4.7

Compound: PD242060
